negative regulation of protein ubiquitination
Homo sapiens, Harmonizome dataset GO Biological Process Annotations 2023

Any process that stops, prevents, or reduces the frequency, rate or extent of the addition of ubiquitin groups to a protein. (Gene Ontology, GO_0031397)

Link: http://amigo.geneontology.org/amigo/term/GO_0031397
Set type: biological process
Association: gene-biological process associations from curated gene annotations
Measurement: association by literature curation

Genes (55):
PER2, MARCHF7, UBXN1, PINX1, GNL3L, FBXO5, SPOPL, HSPA1B, CAMLG, CRY1, HDAC8, BUB1B, IVNS1ABP, SPRY2, PRMT3, DTX3L, VPS28, LIMK1, MINAR1, RPS3, GTPBP4, ADGRB1, ISG15, ARRB2, MAD2L1,
CAV1, TAF1, U2AF2, PRKCG, ABL1, BUB3, TNFAIP3, CDC20, HSPA1A, KLHL40, UFL1, BAG2, OGT, SIRT7, DNAJA1, SQSTM1, SH3RF2, CHP1, SVBP, PARK7, SMAD7, AKT1, LOC101929977, BAG5, ARRB1,
USP4, NXN, SUMO1, N4BP1, SOX4
